Cell type: Pancreatic stem cell, Pancreatic acinar tissue
Species: Homo sapiens
Database: CellMarker 2.0
Cell Ontology: CL:0000034
Papers: Isolation and characterization of human CXCR4-positive pancreatic cells. Folia biologica 2007 (PMID 17328838)
Tissue: Pancreatic acinar tissue
Condition: normal

Marker genes (1):
- CXCR4 (C-X-C motif chemokine receptor 4): experiment (PMID 17328838)
